GO term: myofibril assembly
Species: Mus musculus
Database: Gene Ontology annotations
Description: Formation of myofibrils, the repeating units of striated muscle.
Identifier: GO:0030239
Parent terms: is a cellular component assembly involved in morphogenesis; is a actomyosin structure organization; is a supramolecular fiber organization; is a membraneless organelle assembly; part of striated muscle cell development
Child terms with annotated genes: skeletal myofibril assembly (9); sarcomere organization (47); sarcomerogenesis (3); cardiac myofibril assembly (17); striated muscle myosin thick filament assembly (3)
Aspect: biological process
Evidence codes: IBA biological aspect of ancestor; IMP mutant phenotype

Genes annotated directly (6):
- Capn3 (calpain 3): acts upstream of or within, IMP PMID:15138196
- Myh10 (myosin, heavy polypeptide 10, non-muscle): acts upstream of or within, IMP (occurs in cardiac muscle cell; occurs in heart) PMID:10712438
- Tmod1 (tropomodulin 1): acts upstream of or within, IMP (occurs in heart) PMID:14657235 | involved in, IBA
- Neurl2 (neuralized E3 ubiquitin protein ligase 2): acts upstream of or within, IMP PMID:14960280 | involved in, IBA
- Klhl41 (kelch-like 41): involved in, IMP PMID:18178185
- Myh6 (myosin, heavy polypeptide 6, cardiac muscle, alpha): acts upstream of or within, IMP (occurs in cardiac muscle cell; occurs in cardiac muscle tissue) PMID:10066683; IMP (occurs in ventricle cardiac muscle) PMID:8878443; IMP (occurs in cardiac muscle tissue) PMID:9884344

Genes annotated directly: involved in, IBA (9):
Flii, Lmod1, Lmod2, Lmod3, Myl9, Pgm5, Tmod2, Tmod3, Tmod4

Further genes annotated to more specific terms (55):
- Myoz2 (myozenin 2)
- Bmp10 (bone morphogenetic protein 10)
- Csrp2 (cysteine and glycine-rich protein 2)
- Mylk4 (myosin light chain kinase family, member 4)
- Tpm1 (tropomyosin 1, alpha)
- Actg1 (actin, gamma, cytoplasmic 1)
- Myom1 (myomesin 1)
- Nkx2-5 (NK2 homeobox 5)
- Cflar (CASP8 and FADD-like apoptosis regulator)
- Prox1 (prospero homeobox 1)
- Adprhl1 (ADP-ribosylhydrolase like 1)
- Casq1 (calsequestrin 1)
- Mybph (myosin binding protein H)
- Neb (nebulin)
- Mybpc3 (myosin binding protein C, cardiac)
- Wdr1 (WD repeat domain 1)
- Prkar1a (protein kinase, cAMP dependent regulatory, type I, alpha)
- Actc1 (actin, alpha, cardiac muscle 1)
- Mybpc1 (myosin binding protein C, slow-type)
- Plec (plectin)
- Acta1 (actin alpha 1, skeletal muscle)
- Flnc (filamin C, gamma)
- Cfl2 (cofilin 2, muscle)
- Nrap (nebulin-related anchoring protein)
- Krt8 (keratin 8)
- Myom3 (myomesin family, member 3)
- Six4 (sine oculis-related homeobox 4)
- Itgb1 (integrin beta 1 (fibronectin receptor beta))
- Myl2 (myosin, light polypeptide 2, regulatory, cardiac, slow)
- Cavin4 (caveolae associated 4)
- Mybpc2 (myosin binding protein C, fast-type)
- Tnnt1 (troponin T1, skeletal, slow)
- Ldb3 (LIM domain binding 3)
- Pdgfra (platelet derived growth factor receptor, alpha polypeptide)
- Mylk3 (myosin light chain kinase 3)
- Ttn (titin)
- Csrp3 (cysteine and glycine-rich protein 3)
- Myoz3 (myozenin 3)
- Nebl (nebulette)
- Xirp1 (xin actin-binding repeat containing 1)
- Myoz1 (myozenin 1)
- Actn2 (actinin alpha 2)
- Krt19 (keratin 19)
- Casq2 (calsequestrin 2)
- Myh11 (myosin, heavy polypeptide 11, smooth muscle)
- Tnnt2 (troponin T2, cardiac)
- Csrp1 (cysteine and glycine-rich protein 1)
- Synpo2l (synaptopodin 2-like)
- Pdgfrb (platelet derived growth factor receptor, beta polypeptide)
- Fhod3 (formin homology 2 domain containing 3)
- Tnnt3 (troponin T3, skeletal, fast)
- Mypn (myopalladin)
- Srf (serum response factor)
- Myom2 (myomesin 2)
- Tcap (titin-cap)
